# sodium:dicarboxylate symporter activity

Organism: Gallus gallus
Source: Gene Ontology annotations
Aspect: molecular function
Evidence codes: IBA biological aspect of ancestor; IEA electronic annotation

Enables the transfer of a solute or solutes from one side of a membrane to the other according to the reaction: dicarboxylate(out) + Na+(out) = dicarboxylate(in) + Na+(in).

Genes annotated directly (2):
- SLC13A2 (solute carrier family 13 member 2): enables, IBA; IEA
- SLC13A5 (solute carrier family 13 member 5): enables, IBA

Further genes annotated to more specific terms (5):
- LOC428322 (excitatory amino acid transporter 5-like)
- SLC1A1 (solute carrier family 1 member 1)
- SLC1A2 (solute carrier family 1 member 2)
- SLC1A3 (solute carrier family 1 member 3)
- SLC1A7 (solute carrier family 1 member 7)

Identifier: GO:0017153
Parent terms: is a dicarboxylic acid transmembrane transporter activity; is a organic acid:sodium symporter activity
Child terms with annotated genes: glutamate:sodium symporter activity (5)
